Organism: Homo sapiens
Source: Gene Ontology annotations
Aspect: biological process
Evidence codes: IBA biological aspect of ancestor; IDA direct assay; IEA electronic annotation; ISS sequence or structural similarity

Genes annotated directly (4):
- DPEP1 (dipeptidase 1): involved in, ISS; IEA
- GGT1 (gamma-glutamyltransferase 1): involved in, IDA PMID:17924658; IDA PMID:21447318; IEA; IBA
- GGT5 (gamma-glutamyltransferase 5): involved in, IDA PMID:1676842; IDA PMID:21447318; IEA; IBA
- OPLAH (5-oxoprolinase, ATP-hydrolysing): involved in, IBA; IEA

Genes annotated directly: involved in, IEA; IBA (5):
- GGT2P (gamma-glutamyltransferase 2, pseudogene)
- GGT7 (gamma-glutamyltransferase 7)
- CHAC1
- GGT3P (gamma-glutamyltransferase 3 pseudogene)
- CHAC2

Genes annotated directly: involved in, IEA (4):
CNDP2, GGTLC3, GGTLC1, GGTLC2

GO term: glutathione catabolic process
The chemical reactions and pathways resulting in the breakdown of glutathione, the tripeptide glutamylcysteinylglycine, which acts as a coenzyme for some enzymes and as an antioxidant in the protection of sulfhydryl groups in enzymes and other proteins.
Identifier: GO:0006751
Synonyms: glutathione breakdown; glutathione catabolism; glutathione degradation
Parent terms: is a glutathione metabolic process; is a modified amino acid catabolic process; is a sulfur compound catabolic process
